microRNA set: C2CD5
Species: Homo sapiens
Database: miEAA, miRTarBase mature

microRNAs (12):
- hsa-miR-186-5p
- hsa-miR-25-3p
- hsa-miR-300
- hsa-miR-31-5p
- hsa-miR-3180-5p
- hsa-miR-381-3p
- hsa-miR-520a-5p
- hsa-miR-525-5p
- hsa-miR-552-5p
- hsa-miR-5683
- hsa-miR-590-3p
- hsa-miR-6882-5p
